Set: PMC10036342-Table 1.docx-0-AKT1 AKT1
Species: Homo sapiens
Database: Enrichr library Rummagene kinases
Study: PMC10036342
Set type: gene sets mined from supplementary tables of open-access papers
Resource: https://rummagene.com/

Genes (11):
JAK1 CARD11 RUNX3 LRP1B PIK3CA FOXO1 DDB1 PTPN1 TP53 ERN1 CRBN
